Phenotype: inviable aseptate mononucleate vegetative cell, normal cell length
Species: Schizosaccharomyces pombe
Database: PomBase single-locus phenotype annotations
Description: A cell phenotype in which a cell is inviable, is normal length, and contains one nucleus and no septum.
Identifier: FYPO:0003501
Synonyms: inviable aseptate mononucleate cell, normal cell length, during vegetative growth; inviable mononucleate aseptate vegetative cell, normal cell length; inviable unseptated mononucleate vegetative cell with normal cell length; lethal; aseptate mononucleate vegetative cell, normal cell length
Parent terms: is a normal vegetative cell length; is a inviable aseptate mononucleate vegetative cell

Genes whose perturbation gives this phenotype (3):
- arc1 (ARP2/3 actin-organizing complex WD repeat subunit Sop2): sop2-1 (amino_acid_mutation, Not assayed or wild type, cell growth assay) PMID:8978670
- cdc16 (two-component GAP Cdc16): cdc16-116 (amino_acid_mutation, Not assayed or wild type, microscopy) PMID:10775265
- pob1 (Boi family protein): pob1-664 (unknown, Not assayed or wild type, microscopy) PMID:10436025
